Organism: Homo sapiens
Source: Harmonizome dataset CCLE Cell Line Gene CNV Profiles
Set type: cell line
Association: gene-cell line associations by copy number variation of gene across cell lines
Measurement: copy number variation by microarray

High copy number (20):
PLD1, HBG1, HBG2, ZNF804A, KCNJ13, GIGYF2, DDTL, HDX, GOLGA8A, GSTT2B, TRIM64, MIR1233-1, MIR1233-2, TMLHE, BRCC3, FUNDC2, MTCP1, CMC4, RAB39B, CLIC2

Low copy number (291):
N4BP2L2, KMT2B, HEATR4, MYO18B, AMPH, SLC24A2, CBL, TENM4, ZNF385D, GNG13, PRR25, FER1L4, LHX4, CRIM1, KLC3, ABCA11P, MPHOSPH8, CHTF18, ZNF721, PTPN13, DZIP1L, KCNB2, GGT7, OR4C3, OR4A47,
PRPS2, MGST2, OR4X2, OR4S1, OR4X1, OR4B1, FNBP4, AGBL2, HACD4, IFNA21, MTCH2, FAM180B, PTPMT1, KBTBD4, C1QTNF4, NDUFS3, LOC100507205, NUP160, TRIM49B, TRIM51G, NCAM2, OR4C45, IFNB1, HNRNPKP3, MIR129-2,
MIR670, API5, IFNW1, CSTPP1, SEC14L1P1, C11orf96, HSD17B12, SNORD67, MIR5582, UGT2B15, ACCS, OR4C12, OR4C13, CELF1, LRP4-AS1, NR1H3, ACP2, RAPSN, PSMC3, MYBPC3, MADD, TTC17, DDB2, PACSIN3, ARFGAP2,
CES2, CREB3L1, DGKZ, CHRM4, MDK, MIR4688, EXT2, ACCSL, RPUSD1, FRMPD2B, SPOCK1, FOLH1, TRIM64C, CKAP5, ZNF408, LINC00938, SLC39A13, ALKBH3-AS1, ALKBH3, MIR3160-1, MIR3160-2, ALX4, CD82, MIR3973, FJX1,
UNC93A, FREY1, MAPK8IP1, PEX16, LARGE2, LOC646813, F2, ARHGAP1, LRP4, RAG1, RAG2, TRAF6, SLC35C1, CRY2, TRAK1, SCAF11, SYT13, CSTF3-DT, CSTF3, ATG13, C11orf91, DBX2, TP53I11, LIN7C, CCDC34,
BBOX1, BDNF-AS, MIR1343, ELF5, TRIM44, PAX6, LINC02716, LOC100507384, LOC221122, FBXO3, EIF3M, RCN1, FIBIN, DEPDC7, HARBI1, HIPK3, LINC00294, AMBRA1, BCL11B, ZNF826P, ARID2, RACGAP1P1, GSG1L, CAT, BDNF,
CCDC73, PRRG4, PAX6-AS1, LMO2, NAT10, FSHB, ARL14EP, KIAA1549L, PLEKHA8P1, MIR610, CD44, CAPRIN1, APIP, COMMD9, IMMP1L, GSTM4, TCP11L1, PRDM11, QSER1, KCNA4, NCOR1P1, DCDC1, LOC100134868, IFTAP, PHF21A,
LGR4, KIF18A, EHF, PAMR1, CHST1, MIR663AHG, MIR663A, PCSK5, CST7, MIR4473, ACSS1, GGTLC1, NELL2, ALPG, FAM182B, CST13P, CST8, PTPRJ, PDHX, CST2, NXT1, CSTL1, NANP, CST4, CST9,
CST3, ZNF337, NINL, VSX1, LOC284798, APMAP, ENTPD6, FLJ33581, LOC441601, SLC1A2, ADAMTS17, MLLT3, TSPAN18, MPPED2, NKX2-2, CST1, GZF1, NAPB, CD93, LINC00656, GINS1, CST11, FAM182A, PAX1, CMIP,
NKX2-4, XRN2, WT1, THBD, SSTR4, ABHD12, PYGB, ANO6, CST5, CD59, METTL15, DUBR, ABTB2, MIR3192, RBBP9, POLR3F, SMIM26, SEC23B, CST9L, ERCC2, MBP, LOC284788, LINC00261, KIZ, LINC01432,
WT1-AS, DZANK1, LINC00851, KAT14, ZNF133, PET117, SCP2D1, LINC00652, LOC100270804, MIR4474, LDLRAD3, PRR5L, NAA20, MGME1, OVOL2, SCP2D1-AS1, FOXA2, ELP4, SPI1, INSM1, CRNKL1, RIN2, FKBP1A, RAD21L1, FAM110A,
LOC100130264, SNX5, SNORD17, SEL1L2, ESF1, NDUFAF5, SIRPD, GABBR2, CHGB, NSFL1C, SIRPB2, LOC643406, SDCBP2, SDCBP2-AS1, FKBP1A-SDCBP2, SNPH

Set: KS1
